Transcription factor: ZBTB12 (zinc finger and BTB domain containing 12)
Species: Homo sapiens
Database: ChEA3 tissue library, all tissues
Content: genes co-expressed with the factor in samples of this tissue

Co-expressed genes (300):
FBXL19, KHSRP, TRIM28, PRRC2A, ILF3, LMNB2, CARM1, RECQL4, NACC1, HNRNPL, EEF2, U2AF2, RAB11FIP3, LMNB1, HNRNPUL1, SPINDOC, TCF3, CSNK1D, SMARCD1, ARHGDIA, RCOR2, PTBP1, STRN4, DMPK, MTA1,
FZR1, RNF40, RCC2, PBX2, INCENP, CCAR2, ERF, FUS, MAZ, FOXM1, BTBD2, PRR12, PTMS, TAF15, BAG6, GANAB, CNOT3, HCFC1, KIFC1, RTEL1-TNFRSF6B, SETD1A, PTOV1, LRFN4, TIGD5, HDGF,
SSRP1, OR6L2P, SREBF2, CHERP, CTB-50L17.10, LLGL1, YBX1, SCAF1, UBTF, WFIKKN1, E4F1, NELFB, PRPF19, SYNGAP1, PTPRS, SENP3, ZNF446, ACP4, CBX2, ACIN1, LONP1, NTN3, PRRC2B, KAZALD1, VARS1,
CDT1, ZC3H7B, NT5DC2, PRKCSH, JMJD8, EIF4G1, SLC25A10, ATN1, TEAD2, RAC3, ATXN7L3, ZNF629, RAVER1, CHD4, CAD, ATXN2L, AJM1, H2AX, ABL1, DCAF15, SRRT, TAOK2, GTF3C1, HNRNPA3, HIRA,
GCN1, SMARCA4, MLST8, RCE1, DAZAP1, EIF3B, ZNF768, ZNF646, GGCX, SF3A2, FSCN2, POM121, SCRIB, GATAD2A, TRAF7, UBA1, METRN, RBM15B, PLCG1, SNRNP200, HNRNPA0, MOGS, SYMPK, INTS1, PRPF8,
SMG5, KDM5C, RNF224, DBN1, TSSK5P, LENEP, LRRC24, CTC-281F24.5, EHMT2, DUS1L, POLR2A, CIMAP1A, PRMT1, HNRNPAB, CTU2, SLC39A7, MBD3, AKT1, LSM14B, B4GALT2, FSCN1, TNPO2, LARP1, ZSWIM4, PTPA,
SLC33A2, HEXIM1, POLD1, AP3D1, B4GALNT4, MYBBP1A, PFAS, PAQR4, DOT1L, TAS1R3, CLUH, NOP9, HMGA1, CDC42BPB, UPF1, DVL2, SLC4A2, SRCAP, ANKRD52, ATAD3A, FADS2, GGA3, PES1, CSNK1E, MLLT1,
SRRM2, RAD23B, CIMAP1B, CHTF18, EP400, PEX39, CPSF1, PSMD3, TRRAP, CACTIN, MSLNL, RABL6, ALYREF, SELENON, DAG1, EPHB4, DHX37, KPNB1, HNRNPM, CBS, AKT1S1, ZNF219, FUBP3, WDR5, SMPD4,
NCOR2, HES3, USP5, UBE2S, TEDC2, TKT, APH1A, NSD2, NOC2L, STK11, NONO, DNASE1L2, CCDC85C, POM121C, HSD17B1P1, ZNF687, EIF3C, INPPL1, MDC1, E2F1, PKMYT1, HNRNPU, SEPTIN9, TONSL, ICMT,
AHCY, CPSF7, TAF6L, DDX39B, NES, AC004980.7, PKN1, ZNF865, SF1, PARP1, GLYR1, PLPPR3, UBQLN4, FAM168B, MTA2, C8orf82, NUP205, SPSB2, SFPQ, PHRF1, PIK3R2, REPIN1, ZNF79, NCAPD2, IFFO1,
MEGF8, RANGAP1, TTYH3, PPP5C, SLC1A5, NLGN2, RNF225, CENPB, PELP1, LZTS2, BAX, GNB1, SLC34A3, POLRMT, DVL3, RCC1, TAF6, ARHGAP39, FIGNL2, P2RY11, GSK3A, FKBP10, UBFD1, PTK7, KHDRBS1,
SBF1, RAI1, ZNF777, PTPN23, EPN1, ZMYM3, SEPHS1, THOP1, CIZ1, PYCR1, CDK16, BLTP2, SERBP1, HNRNPUL2-BSCL2, GNB2, PODXL, DDX54, KIF26A, MCCD1, GTF2I, MAML1, EME2, HNRNPD, ZNF787, MAP3K12
